cellular response to oxidative stress (GO:0034599)
Mus musculus, miEAA, GO Annotations indirect mature

microRNAs (183):
mmu-miR-1971 mmu-miR-21a-5p mmu-miR-465b-5p mmu-miR-10b-5p mmu-miR-675-3p mmu-miR-29a-3p mmu-miR-3089-5p mmu-miR-717 mmu-miR-181c-3p mmu-miR-466a-5p mmu-miR-196a-5p mmu-miR-7a-2-3p mmu-miR-26a-5p mmu-miR-466d-3p mmu-miR-181a-5p mmu-miR-677-5p mmu-miR-148a-3p mmu-miR-421-5p mmu-miR-1195 mmu-miR-7a-1-3p mmu-miR-429-3p mmu-miR-3473c mmu-miR-196b-5p mmu-miR-466e-5p mmu-miR-804
mmu-miR-466m-3p mmu-miR-203-3p mmu-miR-1193-5p mmu-miR-344e-3p mmu-miR-344b-3p mmu-miR-3082-5p mmu-miR-3095-3p mmu-miR-362-3p mmu-miR-434-3p mmu-miR-291b-3p mmu-miR-152-3p mmu-miR-128-3p mmu-miR-145a-5p mmu-miR-669k-3p mmu-miR-342-3p mmu-miR-466i-5p mmu-miR-205-5p mmu-miR-106b-5p mmu-miR-30e-5p mmu-miR-181c-5p mmu-miR-200b-3p mmu-miR-1839-5p mmu-miR-298-5p mmu-miR-1955-3p mmu-miR-369-3p
mmu-miR-323-5p mmu-miR-126a-5p mmu-miR-466n-3p mmu-miR-425-5p mmu-miR-713 mmu-miR-324-3p mmu-miR-467g mmu-miR-669h-3p mmu-miR-34b-5p mmu-miR-15a-5p mmu-miR-29c-3p mmu-miR-1933-3p mmu-miR-1897-5p mmu-miR-875-5p mmu-miR-329-3p mmu-miR-706 mmu-miR-182-5p mmu-miR-350-3p mmu-miR-466g mmu-miR-466k mmu-miR-511-3p mmu-miR-24-3p mmu-miR-1912-3p mmu-miR-696 mmu-miR-223-3p
mmu-miR-125b-5p mmu-miR-1981-5p mmu-miR-149-5p mmu-miR-5101 mmu-miR-335-5p mmu-miR-1187 mmu-miR-467f mmu-miR-27a-5p mmu-miR-139-5p mmu-miR-344d-3p mmu-miR-486a-5p mmu-miR-451a mmu-miR-669m-3p mmu-miR-466d-5p mmu-miR-331-5p mmu-miR-297c-5p mmu-miR-335-3p mmu-miR-124-3p mmu-miR-1967 mmu-miR-181d-5p mmu-miR-150-5p mmu-miR-466o-3p mmu-miR-5125 mmu-miR-664-3p mmu-miR-3572-3p
mmu-miR-652-3p mmu-miR-883b-3p mmu-miR-34a-3p mmu-miR-20a-5p mmu-miR-297b-3p mmu-miR-10a-5p mmu-miR-340-5p mmu-miR-5119 mmu-miR-21a-3p mmu-miR-93-5p mmu-miR-3074-2-3p mmu-miR-5135 mmu-miR-709 mmu-miR-297a-5p mmu-miR-144-3p mmu-miR-466e-3p mmu-miR-431-5p mmu-miR-541-5p mmu-miR-27a-3p mmu-miR-200c-3p mmu-miR-669e-5p mmu-miR-669f-3p mmu-miR-1955-5p mmu-miR-883a-3p mmu-miR-758-3p
mmu-miR-466f-3p mmu-miR-3069-3p mmu-miR-143-3p mmu-miR-1968-5p mmu-miR-410-3p mmu-miR-466l-3p mmu-miR-546 mmu-miR-668-3p mmu-let-7b-5p mmu-miR-185-5p mmu-miR-3072-3p mmu-miR-148b-3p mmu-miR-212-3p mmu-miR-297b-5p mmu-miR-301b-3p mmu-miR-3102-5p mmu-miR-9-5p mmu-miR-876-5p mmu-miR-760-5p mmu-miR-101b-3p mmu-miR-1198-5p mmu-miR-1264-3p mmu-miR-1960 mmu-miR-665-3p mmu-miR-3097-3p
mmu-miR-882 mmu-miR-3110-5p mmu-miR-17-5p mmu-miR-384-3p mmu-miR-466p-5p mmu-miR-207 mmu-miR-3473a mmu-miR-379-5p mmu-miR-466a-3p mmu-miR-29b-3p mmu-miR-377-3p mmu-miR-7b-5p mmu-miR-465a-5p mmu-miR-465c-5p mmu-miR-495-3p mmu-miR-674-5p mmu-miR-1b-5p mmu-miR-3473d mmu-miR-3065-5p mmu-miR-466i-3p mmu-miR-582-5p mmu-miR-694 mmu-miR-1192 mmu-miR-1199-5p mmu-miR-7a-5p
mmu-miR-339-5p mmu-miR-129-5p mmu-miR-181b-5p mmu-miR-363-5p mmu-miR-466l-5p mmu-miR-132-3p mmu-miR-19b-3p mmu-miR-759
